# MSppa

Organism: Caenorhabditis elegans
Source: Alliance of Genome Resources curated wild-type expression

embryonic cell

Genes expressed here (6):
- egl-18 (Putative transcription factor egl-18): (Nematoda Life Stage, in situ reporter) PMID:11532911
- elt-6 (Transcription factor elt-6): (Nematoda Life Stage, in situ reporter) PMID:11532911
- gsr-1 (Glutathione reductase, mitochondrial): (Nematoda Life Stage, in situ reporter) PMID:27117030
- hlh-2 (Helix-loop-helix protein hlh-2): (Nematoda Life Stage, immunohistochemistry) PMID:9187144
- med-1 (GATA-type domain-containing protein): (Nematoda Life Stage, in situ reporter) PMID:11463373
- pha-4 (Defective pharyngeal development protein 4): (Nematoda Life Stage, immunohistochemistry) PMID:9649499

Identifier: WBbt:0006458
Parent terms: is a embryonic cell
